ZFP1 (ZFP1 zinc finger protein)
Homo sapiens, ChEA3 tissue library, adipose

Content: genes co-expressed with the factor in samples of this tissue

Co-expressed genes (300):
UBLCP1 LIN9 NAA50 TRMT1L MIER3 PLRG1 IFT74 NAE1 INTS14 DHX40 IMPACT ALKBH8 ZNF146 ASB7 FAM114A2 ZBTB6 BBS7 MAP3K7 TWF1 CETN3 SMARCAD1 TBK1 AP1AR RLIG1 TIPRL
THAP1 MYNN SLC30A9 ABRAXAS2 INTS8 LRIF1 TRIT1 VBP1 TMX3 SLC25A12 ELMOD2 HSF2 REEP3 MTDH ZNF223 ZNF227 ZFP69 BTBD1 PIGK ZNF222 SLF1 ZNF30 SNX14 TFAM ZNF569
ZBED8L VRK1 OAT CCDC112 MSANTD3-TMEFF1 SCFD1 NUDT21 ZNF420 CCDC25 NUDT12 RAD17 SLC35A5 RCBTB1 UTP15 KDM1B SRPK1 ZNF502 ZCCHC10 NKAPD1 UMAD1 TSLIG2 POLR2M EXTL2 NSL1 FKTN
AP3B1 SLC10A7 ANKRD13C NUP54 TM9SF3 SPAST GSKIP TMED7 FASTKD3 RECQL MTM1 RPAP3 BMI1 BIVM CUL2 B3GALNT1 CSNK1G3 CHM ING3 HELQ CAPZA1 UBA3 ARL6 CMTR2 CAAP1
MBLAC2 RAB10 CCDC47 ZUP1 PAK1IP1 UBE2D1 TRIM23 ZNF112 ZMPSTE24 COIL FBXO28 ARL1 MAK16 LRRC40 PDIK1L ZMYM1 TRIQK RFK DCAF6 COPB1 RBM18 TRAPPC13 KLHL12 RANBP6 CSTF2
CHIC1 MZT1 ARMCX1 ZNF143 EFCAB7 NUP133 GOLGA5 ZFP37 WDR47 EFR3A MSANTD4 ASF1A MIER1 BBS4 ABCD3 ZBTB2 ZNF461 TRAM1 UBTD2 C10orf88 MED21 PPP1CB EIF2S1 PI4K2B CLDN12
CEBPZ CARNMT1 DESI2 FSAF1 USO1 RPE ZBTB11 DDX20 TM9SF2 DDX47 HCFC2 ATG4C COMMD8 SAAL1 CCDC43 TMED10 MTPN IPMK EXOC5 DPY19L1 RWDD4 NDC1 XRCC4 RBM45 ATP11C
ZNF45 ZBTB33 MPHOSPH6 TEX30 SNX4 THUMPD2 DCAF17 DCPH1 YWHAQ ETAA1 CLIC4 ZNF92 POT1 RBAK TMEM59 KIAA1586 ERGIC2 PPP4R2 CGRRF1 ATP6AP2 MBIP LZTFL1 GLO1 VTA1 UBE2V2
TCFL5 SGPP1 TMA16 RNF139 ABCB7 EDEM3 ZDHHC20 SLC35D2 MINDY3 LEMD3 SRP72 LMBRD2 PMS1 IFT80 SRPK2 PRRC1 MICU2 GNG12 DCLRE1A PAM FUBP3 METAP1 CNIH1 DENR PRRG1
PRPF40A AIRIM HYLS1 GTF2E1 SLC25A32 MAT2B PPP1R8 ATAD1 SMARCA5 GTF2H3 SET IER3IP1 FIGNL1 CBFB BIRC2 XRN2 CDC27 ZDHHC13 KATNA1 MTRR ETF1 PUM3 NUFIP1 PGM2 NAA30
BCCIP TMED2 STT3B PARN TAF2 SOCS6 PRPF4 TRMT11 TWSG1 OTUD6B IFT57 IPO7 RAB14 ZNF287 RAD54B AIMP1 COPS2 ZNF184 IPO5 TRMT61B ACTR6 USP39 MOB4 IFT46 NAP1L1
CBX3 ZBED8 C18orf54 VAMP7 ARMC1 MTFR1 CHMP2B ZNF670 ARFIP1 LAMP2 CCNB1IP1 NSF ABHD13 RAB8B LRCH2 ZNF300 TBC1D23 SRP54 BZW1 CCT6A RMI1 ZNF214 CDC40 ATG5 CCT8
